NXT1-AS1
Homo sapiens, Enrichr library lncHUB lncRNA Co-Expression

Set type: genes whose expression correlates most with the named gene across public RNA-seq samples
Resource: https://amp.pharm.mssm.edu/lnchub/

Genes (100):
- EBLN2 (endogenous Bornavirus like nucleoprotein 2)
- PUS1 (pseudouridine synthase 1)
- RBM14 (RNA binding motif protein 14)
- RFX8 (regulatory factor X8)
- TTF2 (transcription termination factor 2)
- METTL22 (methyltransferase 22, Kin17 lysine)
- DFFB (DNA fragmentation factor subunit beta)
- NANP (N-acetylneuraminic acid phosphatase)
- ZBED4 (zinc finger BED-type containing 4)
- GNB1L (G protein subunit beta 1 like)
- RELT (RELT TNF receptor)
- CPAP (centrosome assembly and centriole elongation protein)
- NDOR1 (NADPH dependent diflavin oxidoreductase 1)
- NFE2 (nuclear factor, erythroid 2)
- ZNF169 (zinc finger protein 169)
- UCKL1 (uridine-cytidine kinase 1 like 1)
- E2F4 (E2F transcription factor 4)
- UBE2S (ubiquitin conjugating enzyme E2 S)
- MACROH2A1 (macroH2A.1 histone)
- POLQ (DNA polymerase theta)
- U2AF1 (U2 small nuclear RNA auxiliary factor 1)
- AGAP5 (ArfGAP with GTPase domain, ankyrin repeat and PH domain 5)
- PLK1 (polo like kinase 1)
- MGME1 (mitochondrial genome maintenance exonuclease 1)
- CTU1 (cytosolic thiouridylase subunit 1)
- CHTF18 (chromosome transmission fidelity factor 18)
- NUTM2G (NUT family member 2G)
- CDCA5 (cell division cycle associated 5)
- CPSF1 (cleavage and polyadenylation specific factor 1)
- DUS3L (dihydrouridine synthase 3 like)
- ANKLE1 (ankyrin repeat and LEM domain containing 1)
- POLG2 (DNA polymerase gamma 2, accessory subunit)
- TRAIP (TRAF interacting protein)
- EXOSC2 (exosome component 2)
- EZH2 (enhancer of zeste 2 polycomb repressive complex 2 subunit)
- E2F1 (E2F transcription factor 1)
- CEBPE (CCAAT enhancer binding protein epsilon)
- BRPF1 (bromodomain and PHD finger containing 1)
- XRCC3 (X-ray repair cross complementing 3)
- SNRPB (small nuclear ribonucleoprotein polypeptides B and B1)
- CENPI (centromere protein I)
- NXT1 (nuclear transport factor 2 like export factor 1)
- CDT1 (chromatin licensing and DNA replication factor 1)
- SUV39H1 (SUV39H1 histone lysine methyltransferase)
- RAD54L (RAD54 like)
- TIMM23B (translocase of inner mitochondrial membrane 23 homolog B)
- LINGO3 (leucine rich repeat and Ig domain containing 3)
- DDX39A (DExD-box helicase 39A)
- NOP56 (NOP56 ribonucleoprotein)
- ADISSP (adipose secreted signaling protein)
- ORC6 (origin recognition complex subunit 6)
- SPDYE6 (speedy/RINGO cell cycle regulator family member E6)
- ADAT2 (adenosine deaminase tRNA specific 2)
- CDC45 (cell division cycle 45)
- LOC102724594 (U2 small nuclear RNA auxiliary factor 1 like 5)
- ARMH1 (armadillo like helical domain containing 1)
- TEX10 (testis expressed 10)
- AGAP4 (ArfGAP with GTPase domain, ankyrin repeat and PH domain 4)
- SRSF2 (serine and arginine rich splicing factor 2)
- MSH5 (mutS homolog 5)
- LSM7 (LSM7 homolog, U6 small nuclear RNA and mRNA degradation associated)
- MCM8 (minichromosome maintenance 8 homologous recombination repair factor)
- GINS1 (GINS complex subunit 1)
- C9orf43 (chromosome 9 open reading frame 43)
- DOT1L (DOT1 like histone lysine methyltransferase)
- TRA2B (transformer 2 beta homolog)
- SUV39H2 (SUV39H2 histone lysine methyltransferase)
- XRCC2 (X-ray repair cross complementing 2)
- PCNA (proliferating cell nuclear antigen)
- FANCA (FA complementation group A)
- DHX34 (DExH-box helicase 34)
- DBF4B (DBF4B-CDC7 kinase regulatory subunit)
- RECQL4 (RecQ like helicase 4)
- RASSF1 (Ras association domain family member 1)
- RAB44 (RAB44, member RAS oncogene family)
- GRK2 (G protein-coupled receptor kinase 2)
- POLE (DNA polymerase epsilon, catalytic subunit)
- MFSD11 (major facilitator superfamily domain containing 11)
- ZC3HAV1L (ZC3HAV1 like)
- DENND4B (DENN domain containing 4B)
- TFAP4 (transcription factor AP-4)
- NPIPB8 (nuclear pore complex interacting protein family member B8)
- ATAD5 (ATPase family AAA domain containing 5)
- ZGRF1 (zinc finger GRF-type containing 1)
- RPS21 (ribosomal protein S21)
- POLD1 (DNA polymerase delta 1, catalytic subunit)
- CAD (carbamoyl-phosphate synthetase 2, aspartate transcarbamylase, and dihydroorotase)
- HASPIN (histone H3 associated protein kinase)
- CASP2 (caspase 2)
- TOP3B (DNA topoisomerase III beta)
- KIF18B (kinesin family member 18B)
- WDR4 (WDR4 tRNA N7-guanosine methyltransferase non-catalytic subunit)
- POLA2 (DNA polymerase alpha 2, accessory subunit)
- ZNF598 (zinc finger protein 598, E3 ubiquitin ligase)
- DAZAP1 (DAZ associated protein 1)
- TONSL (tonsoku like, DNA repair protein)
- LY6G5B (lymphocyte antigen 6 family member G5B)
- RBM28 (RNA binding motif protein 28)
- FANCB (FA complementation group B)
- PRSS57 (serine protease 57)
